negative regulation of chromatin silencing (GO:0031936)
Drosophila melanogaster, FlyEnrichr library GO Biological Process 2018

Set type: genes annotated to a Gene Ontology biological process

Genes (9):
- Bap170 (Brahma associated protein 170kD)
- e(y)2 (enhancer of yellow 2)
- e(y)3 (enhancer of yellow 3)
- FRG1 (FSHD region gene 1)
- JIL-1 (JIL-1 kinase)
- msl-1 (male-specific lethal 1)
- msl-3 (male-specific lethal 3)
- polybromo (polybromo)
- su(Hw) (suppressor of Hairy wing)
